Organism: Caenorhabditis elegans
Source: WormBase development annotations

Genes expressed at this stage: WBPaper00040986 (56):
nhr-25, lin-39, lsy-27, tps-2, glp-1, lin-26, egl-5, C50F7.5, moe-3, rad-54.L2, die-1, mnm-2, elt-6, madf-10, alr-1, nhr-68, pal-1, pha-4, attf-4, rbm-26, myrf-2, cnd-1, cdc-5L, nfyb-1, nhr-49,
nhr-171, dhhc-10, elt-1, ceh-21, egl-27, ges-1, saeg-2, fkh-4, pgp-3, nhr-69, nhr-23, ceh-41, zip-8, ama-1, swsn-7, ceh-16, cep-1, ceh-6, sup-37, C25D7.10, dsl-1, F21D5.9, sdz-28, gadr-1, unc-130,
R144.3, ttx-3, mab-5, eor-1, ceh-43, tbx-8

Life stage: 392 min post first-cleavage Ce
The time period encompassing the 392nd minute post first cleavage at 20 Centigrade with respect to Sulston's lineage tree.
Identifier: WBls:0000503
Parent terms: is a occurrent; is a C. elegans life stage occurring during comma embryo; part of comma embryo Ce
